Organism: Homo sapiens
Source: MSigDB 2026.2.Hs, Human Phenotype Ontology

Members (6):
ADGRG1, PI4KA, SRPX2, TFE3, UNC13A, ZFHX3

Gene list: HP_EEG_WITH_CENTRAL_EPILEPTIFORM_DISCHARGES
EEG with central epileptiform discharges. Focal epileptiform EEG discharges recorded in the central region. [https://orcid.org/0000-0002-1735-8178]
Exact source: HP:0033718
